Curated Gene Ontology annotations of one organism
Evidence codes: EXP inferred from experiment

extracellular region (cellular component, GO:0005576)
- P84031 (U7-ctenitoxin-Pr1a): located in, EXP PMID:16278100
- P0DPG7 (Beta/delta-ctenitoxin-Pr1a): located in, EXP PMID:26220799
- P84014 (Omega-ctenitoxin-Pr2a): located in, EXP PMID:16278100
- P84000 (U10-ctenitoxin-Pr1a): located in, EXP PMID:16278100
- P84016 (U6-ctenitoxin-Pr1a): located in, EXP PMID:16278100
- P83911 (Omega-ctenitoxin-Pr1a): located in, EXP PMID:16278100; located in, EXP PMID:17151945

Organism: Phoneutria reidyi
